PMC8306006-12711 2021 657 MOESM15 ESM.xlsx-CHA-Unnamed 8 TCFL5
Homo sapiens, Enrichr library Rummagene transcription factors

Study: PMC8306006
Set type: gene sets mined from supplementary tables of open-access papers
Resource: https://rummagene.com/

Genes (28):
DHRS7B EXOSC7 SHC2 EPHA4 ARMC10 ECHS1 PRR3 HPX PRDM14 CFAP54 KIF24 SRP68 CXCL11 CRYBG3 RMDN3 TROAP DPCD DMP1 DOCK8 SPAG17 LACTB2 UGGT1 PITX1 RHOG SULF1
ELMO2 GPR17 TDRD3
